microRNA set: cell body fiber (GO:0070852)
Species: Rattus norvegicus
Database: miEAA, GO Annotations indirect mature

microRNAs (1):
rno-miR-21-3p
